IL4 (Homo sapiens): relations recorded in MSigDB transcription factor motif sets

IL4 has its expression controlled by FOXA1; GATA1; GATA4; HLF; IRF7; LEF1; MECOM; MEF2A; MEIS1; MYB; PPARA; STAT1; STAT2; TCF3; ZEB1.